Spinal Osteophytosis
Homo sapiens, Harmonizome dataset HuGE Navigator Gene-Phenotype Associations

Set type: phenotype
Association: gene-phenotype associations by automated GWAS curation
Measurement: genetic association by text-mining

Genes (9):
- APOE (apolipoprotein E)
- ESR1 (estrogen receptor 1)
- HAPLN1 (hyaluronan and proteoglycan link protein 1)
- IL1B (interleukin 1 beta)
- KL (klotho)
- PTH (parathyroid hormone)
- TGFB1 (transforming growth factor beta 1)
- VDR (vitamin D receptor)
- WRN (WRN RecQ like helicase)
